# smo-1

Organism: Caenorhabditis elegans
Source: WormEnrichr library PPI Hubs BioGRID 2018
Set type: interaction partners of the named gene

Genes (24):
- atn-1 (Alpha-actinin, sarcomeric)
- brd-1 (BRCA1-associated RING domain protein 1)
- C18B2.5 (G domain-containing protein)
- dlc-1 (Dynein light chain 1, cytoplasmic)
- egl-9 (Hypoxia-inducible factor prolyl hydroxylase)
- fan-1 (Fanconi-associated nuclease;Fanconi-associated nuclease 1 homolog)
- figl-1 (AAA domain-containing protein;Fidgetin-like protein 1;Spastin/Vps4 C-terminal domain-containing protein)
- gei-17 (E3 SUMO-protein ligase gei-17)
- glrx-21 (Glutaredoxin domain-containing protein)
- hrde-4 (Protein hrde-4)
- lev-11 (Levamisole resistant protein 11;Tropomyosin;Tropomyosin isoforms a/b/d/f;Tropomyosin isoforms c/e)
- mbk-2 (Dual specificity tyrosine-phosphorylation-regulated kinase mbk-2)
- mel-26 (Protein maternal effect lethal 26;Protein roadkill)
- mep-1 (MOG interacting and ectopic P-granules protein 1)
- npp-9 (Nuclear Pore complex Protein)
- par-3 (PDZ domain-containing protein;Partitioning defective protein 3)
- pfd-2 (Prefoldin subunit 2)
- pygl-1 (Alpha-1,4 glucan phosphorylase)
- rad-54.L2 (Helicase ARIP4;Helicase ATP-binding domain-containing protein)
- smo-1 (Small ubiquitin-related modifier)
- sop-2 (Polycomb protein sop-2;SAM domain-containing protein)
- sqv-4 (UDP-glucose 6-dehydrogenase)
- ubc-9 (SUMO-conjugating enzyme UBC9)
- W02F12.4 (Exonuclease domain-containing protein)
